# PC(18:3(9Z,12Z,15Z)/20:3(5Z,8Z,11Z))

Organism: Homo sapiens
Source: Harmonizome dataset HMDB Metabolites of Enzymes
Set type: metabolite
Association: protein-metabolite associations by manual literature curation
Measurement: association by literature curation

Genes (77):
ABCB4, APOA5, ARFGAP1, ATP10A, ATP10B, ATP10D, ATP11A, ATP11B, ATP11C, ATP8A1, ATP8A2, ATP8B1, ATP8B2, ATP8B3, ATP8B4, ATP9A, BDH1, CEPT1, CHKA, CHPT1, CLC, LCAT, LPCAT1, LPCAT2, LPCAT3,
LRAT, LYPLA1, LYPLA2, MOGAT2, PCTP, PCYT1A, PCYT1B, PEBP1, PEBP4, PEMT, PITPNA, PITPNB, PITPNM1, PITPNM2, PITPNM3, PLA2G10, PLA2G12A, PLA2G12B, PLA2G15, PLA2G1B, PLA2G2A, PLA2G2C, PLA2G2D, PLA2G2E, PLA2G2F,
PLA2G3, PLA2G4A, PLA2G4B, PLA2G4C, PLA2G4D, PLA2G4E, PLA2G4F, PLA2G5, PLA2G6, PLB1, PLCD3, PLD1, PLD2, PLD3, PLD4, PLD6, PLSCR1, PLSCR2, PLSCR3, PLSCR4, PLSCR5, PLTP, PNPLA6, PTDSS1, SCGB1A1,
SGMS1, SGMS2

Link: http://www.hmdb.ca/metabolites/HMDB08211
